trimethyllysine dioxygenase activity (GO:0050353)
Mus musculus, miEAA, GO Annotations indirect mature

microRNAs (19):
- mmu-miR-105
- mmu-miR-150-5p
- mmu-miR-1843a-5p
- mmu-miR-1971
- mmu-miR-1981-5p
- mmu-miR-291a-3p
- mmu-miR-294-3p
- mmu-miR-295-3p
- mmu-miR-302a-3p
- mmu-miR-302b-3p
- mmu-miR-302d-3p
- mmu-miR-3110-5p
- mmu-miR-377-3p
- mmu-miR-5125
- mmu-miR-5127
- mmu-miR-743a-3p
- mmu-miR-743b-3p
- mmu-miR-767
- mmu-miR-770-5p
